# GMP kinase activity

Organism: Arabidopsis thaliana
Source: Gene Ontology annotations
Aspect: molecular function
Evidence codes: IBA biological aspect of ancestor; IDA direct assay; IEA electronic annotation; ISS sequence or structural similarity

Catalysis of the reaction: ATP + GMP = ADP + GDP.

Genes annotated directly (3):
- AGK2 (guanylate kinase): enables, IEA; IBA; ISS PMID:10632732
- AT3G06200 (P-loop containing nucleoside triphosphate hydrolases superfamily protein): enables, IEA; IBA
- GK-1 (guanylate kinase 1): enables, IDA PMID:10632732; IEA; IBA

Identifier: GO:0004385
Parent terms: is a nucleoside monophosphate kinase activity
